Enlarged mesenteric lymph node
Homo sapiens, Human Phenotype Ontology gene annotations

Increase in size of one or more mesenteric lymph nodes.

Identifier: HP:0025043
Parent terms: is a Abnormality of mesenteric lymph nodes

Genes with this phenotype in their diseases (1):
- IFNGR1 (interferon gamma receptor 1): immunodeficiency 27A (OMIM:209950)
